Dendritic Cell CL0000451
Homo sapiens, Enrichr library Azimuth Cell Types 2021

Set type: marker genes of a cell type
Resource: https://azimuth.hubmapconsortium.org/

Genes (10):
CCDC88A, CD74, CST3, HLA-DMA, HLA-DPA1, HLA-DPB1, HLA-DQA1, HLA-DQB1, HLA-DRA, HLA-DRB1
